Lymphocyte, Undefined, Hepatocellular Carcinoma
Homo sapiens, CellMarker 2.0

Cell Ontology: CL:0000542
Papers: Analysis and Validation of Human Targets and Treatments Using a Hepatocellular Carcinoma-Immune Humanized Mouse Model. Hepatology (Baltimore, Md.) 2021 (PMID 33738839)
Tissue: Undefined
Condition: Hepatocellular Carcinoma

Marker genes (1):
- hCD45: experiment (PMID 33738839)
